# AP-1 adaptor complex binding

Organism: Homo sapiens
Source: Gene Ontology annotations
Aspect: molecular function
Evidence codes: IBA biological aspect of ancestor; IDA direct assay; IEA electronic annotation; IPI physical interaction; ISS sequence or structural similarity

Binding to an AP-1 adaptor complex. The AP-1 adaptor complex is a heterotetrameric AP-type membrane coat adaptor complex that consists of beta1, gamma, mu1 and sigma1 subunits and links clathrin to the membrane surface of a vesicle. In at least humans, the AP-1 complex can be heterogeneric due to the existence of multiple subunit isoforms encoded by different genes (gamma1 and gamma2, mu1A and mu1B, and sigma1A, sigma1B and sigma1C).

Genes annotated directly (5):
- AP1AR (adaptor related protein complex 1 associated regulatory protein): enables, IDA PMID:19706427; IEA; IBA
- RAB32 (RAB32, member RAS oncogene family): enables, IPI with AP1G1 (occurs in membrane) PMID:22511774
- SIDT2 (SID1 transmembrane family member 2): enables, ISS; IEA
- LDLRAP1 (low density lipoprotein receptor adaptor protein 1): enables, IDA PMID:12451172
- RAB38 (RAB38, member RAS oncogene family): enables, IPI with AP1G1 (occurs in membrane) PMID:22511774

Identifier: GO:0035650
Parent terms: is a protein-containing complex binding
